Organism: Homo sapiens
Source: Harmonizome dataset GTEx Tissue Gene Expression Profiles
Set type: tissue
Association: gene-tissue associations by differential expression of gene across tissues
Measurement: gene expression by RNA-seq

High expression (1775):
ROS1 AGER COL6A5 EMP2 LINC02898 CASS4 SCGB1A1 RPL13AP17 MTRR ABCA3 MS4A15 SFTPD SFTPB SFTPC DRAM1 TMEM100 SCGB3A2 NAPSA GGTLC1 OR6K3 SFTPA2 SFTPA1 FCN3 ATP8B5P PIGA
SLC6A4 KYNUP2 RS1 C18orf63 BFAR GPRIN3 RPL39P CACNA2D2 GANC CCDC102B A2M ICAM1 SFTA2 ERICH2 HTR3C MSR1 SNX25 FTO-IT1 RHOBTB2 PRDX2P3 SLC39A8 WARS1 SDHCP1 ASZ1 C20orf202
SLCO4A1 SFTA1P LINC00656 UNC13B MACF1 HLA-V RSPO4 EPAS1 INMT RBMS2P1 KCNA10 RNF145 OR7E36P LRRN4 ACVRL1 A2M-AS1 CHIAP2 RGCC HECW2 RTKN2 SFTPA3P ALPP LAMP3 LIMD1-AS1 TMEM63B
MYLK-AS2 ICAM4 SNX30 CCL18 DOCK6 SLC22A31 LIMD1 CSF3 SLIT2-IT1 NCKAP5 F2RL3 NKD2 ADGRL2 RPS12P18 COX4I2 DCSTAMP OLR1 LPCAT1 IL33R MIR4635 WWC3 SHROOM4 SDAD1P2 CDC20B LRRK2
NPC2 CDC25B LRRC36 TFPI RAMP3 RBMS2 PIEZO2 ATP11A ATP13A4-AS1 CEMIP2 GBP4 STAT3 MIR4709 RPL32P1 ST13P2 SMAD6 ANKRD20A14P SCARB2 MIR614 RNF133 LTK CALCRL IMPDH1P10 TBX4 CTSH
ADGRF5 IDO1 GPRC5A RPS6KA2 VIPR1 LINC00487 PRKCE BMPR2 CYP2B7P HIGD1B CSF2 ACP5 SLIT2 MYO16-AS1 RASGEF1B CCL2 NFKBIA PTPRB KCNS3 SNORD14C PTPN1 BTG4 FPR3 DPPA3P2 DISP1
NDNF TAL1 SLC39A1 SLCO2A1 LINC00677 SUSD2 SYT15 VEGFD DOCK4 NUFIP2 TNIP3 VIPR1-AS1 RPN1 TMEM204 PHEX SH2D4B TEK C9orf153 BCL6B SLC34A2 MROH9 CH25H MACROD2 ADAMTS8 LRRC18
ARL5AP4 MSLN TMEM41B PALD1 CCRL2 IFT57 NDUFB1P2 PAG1 TAMALIN AGTR2 HSD3BP5 HTRA4 BPIFA1 HHIP-AS1 OTULINL CCNB1IP1P3 RPL31P57 TBX2 C1DP2 ANKRD20A17P RPL35AP32 CMPK2 GALNT18 WWC3-AS1 SNORA40
C3orf36 TMEM165 MPL DLC1 PLA1A RPSAP8 ECEL1P2 TOP1 TBC1D2 EEF1A1P4 TMEM74B SNORA29 NHERF2 SPON1 SENP3-EIF4A1 MRC1 EGFL6 HGF MS4A14 NEDD9 OVCH1 CXCL10 NRADDP OR7E37P NIFKP8
DPY19L1 WNT2 SLC27A3 EEF1A1P22 CDH5 ARAP3 CCT5P2 LINC03040 SIGLEC18P LUM SNX18P16 TBX5-AS1 WWC2 TRPC6 RPS2P45 LBH DPYD ARGLU1-DT LINC00922 PPIAP9 UXS1 CD274 GRK5 INMT-MINDY4 SLC68A1
RPL23AP64 IL15RA STN1 ARHGEF2 MARCO CD93 CD47 PARP14 RPS27AP1 ULBP2 CHIT1 RNA5SP39 AQP1 ATF4P3 YY1P1 XAGE1B BRI3 CXCL3 RPS4XP14 THSD1 CFLAR ALDH3B1 LAP3 DPRXP4 HLA-DRB1
LINC00469 SMURF2 FLRT3 GJA5 RBMS1P1 CLEC1A ACOXL TOX2 SNORA25 SDHCP4 SLAMF8 TCIM COP1P1 ST8SIA6 KRT16P2 OR6K4P IL3RA EEF1A1P25 RSAD2 TFEC RAB11FIP1 NPM1P19 PTGIR ANGPT1 OR7E47P
RPL3P9 MIR24-2 DNAJC5B CLDN5 RPS7P4 TBC1D26 RPL7P41 HNRNPA3P3 S1PR2 EIF5AP4 BPIFB1 RPL12P38 ACOD1 COL6A6 CLEC14A SERTAD1 SFTA3 RPS27P29 ICAM5 FMO2 ESM1 EDN1 IL7R MIR181A1HG TANC1
EFCC1 HEG1 SENP3 DTX3L DOCK9 STARD8 MIR126 WIF1 EEF1A1P38 HMGN2P6 NONOP2 ECT2L RNU1-22P UBTD1 C11orf91 CCL17 ANOS1 MIR663A NOSTRIN RAD23BP3 QSOX1 AKAP13 ESYT3 SYCP2L BMPER
RNY4P24 SNORA7B ZNF385B HHIP KIAA0040 SNORD14D OR6N1 AGAP1-IT1 MBIP TRPV2 RPL9P7 RPL31P63 ADAM17 GPC3 UBE2V1P1 RNF148 OR7E122P IL18R1 PCDH17 WNT3A PABPC1P3 SOD1P3 TSPAN19 RBMY2FP PP2D1
SKIL HLA-DQB1 SPRING1 FTH1P3 IL6 NPM1P5 DPYD-IT1 NOTCH4 DNAH12 IL12A PTGS2 LURAP1L STARD4 CD101 SRGAP3-AS2 RPL23AP4 DYDC1 DUTP6 CD55 PON2 HNRNPA1P4 CD200R1L NKX2-1 TNFAIP1 IFNGR1
LTA4H FUNDC2P4 TXNDC11 CYCSP40 SHC1P2 SCN1A TMEM212 SEC14L3 SPSB2 AQP4 NKX2-1-AS1 CXCL16 MRPL14 SNORA70 HYAL2 OR6N2 CLDN18 CLEC6A BPIFA4P CPB2 PRX AWAT2 GKN2 ASB9P1 APOBEC4
PGC SYNDIG1L CSPG5 DNAAF6 DESI2 CHIA UMODL1-AS1 MAP3K8 SLCO4C1 FCF1P7 POGK C4BPA WDR38 ARHGAP31 LRRC71 MSNP1 ZMYND15 C8B RBP2 SH2D3C TRIM71 SEC14L4 C10orf67 RPS10P3 CDK2
TREM1 DPYD-AS1 HMCN1 HLA-G CD4 NUMB C1QA SARS1 EFNB2 HCG4P8 SSX6P PPP1R15A H2AC19 ADGRE4P CRYBA1 C11orf71 ULBP1 RALGAPA2 ELAPOR2 CYB561D2 GRIA1 UPK3B TMEM243 DTHD1 SNORA57
TRAF6 ADRB1 ATP11A-AS1 HLA-DRB6 ITLN2 GPRC5D LINC00642 GPR4 MS4A7 AKAP14 NRON DKK2 MOB1B STX3 OSM CTSC HLA-DPB1 RASGRF1 ACE CFAP100 TLNRD1 DNAH10 CTSL RPS6KA2-IT1 DLL4
RASIP1 RBM34 PAPSS2 KLF13 IGSF10 SNX18P4 ESAM RNASE1 RAMP2 RNA5SP464 IFNG SNTN KCNK3 CES1 HLA-DRB5 RPL21P39 MYH10 CD300E AREG HMGB3P26 SOAT1 TEKT4 CNTROB VAMP5 PRDX1P1
RPL21P134 SEC14L1 RAP1AP SOCS3 SNORA1 PRKCH BTF3P10 C11orf16 C2 SGMS2 CCDC17 ERP44 FKBP1A C1QB PRMT8 NXF3 HSPA1B DPYSL2 PCDH12 RPS17 RPS26P47 SNORD45A CSRNP1 DNAH3 ADGB
CATSPER1 CYP2G1P CD1B PLA2G1B KRT8P46 EEF1A1P14 GBP1 PLXNA2 CLEC5A WFDC10A CATSPERD CEMIP LINC02907 FDX1P2 TAGLN2P1 PZP ALPG CFLAR-AS1 THBD TMEM44 EEF1A1P12 LITAF BTBD9 VSIG4 GIMAP8
CFAP45 MIR1178 SSH1 ZDHHC4P1 CHI3L2 LIF TAGLN2 VWF GALC CTSZ CNIH4 CCDC190 HPGDS CIMIP1 KCNK17 PODXL LARP4B TMEM52B RNU6-39P TUSC7 AKR1C7P SPATS1 MS4A2 TBX5 TMEM140
SAT1 CD163 ETV1 ARHGEF12 CPA3 PKD2L1 RNA5SP237 MAP3K19 AGRP RPL29P33 STING1 LRRC46 CXCL9 TRPC2 RPL13AP7 ARHGEF10 CTSLP8 RPS26P3 PCDH1 RALA ANKRD29 RUSC1-AS1 ARHGAP18 SDR16C5 SNX18P15
ZNF474 RNF182 BMP15 AGO4 RAPGEF5 CD68 ZNF22-AS1 HNRNPA1P8 GP1BA FOLR1 ZFP42 CCL7 CA3 ANO2 KANK3 MYO1B C7orf57 MUCL3 RMDN3 IKBKGP1 CYP1A1 C22orf15 ZMYND10 ANKRD20A12P RGPD6
TMEM190 EDNRB ATP13A4 TMEM108 CLEC7A S1PR1 ZUP1 CYP51A1P1 HLA-DPA1 TRGJP2 SCGB3A1 RBM7 NKD1 CDHR4 GNA13 ACSL4 TNFSF13B GGTLC2 ARRB1 ALOX5AP RP1 HLA-DQA1 HOATZ COLEC12 ABHD13
WNT7A NPNT STOM DUSP6 RPL13AP20 PLAUR USP44 NPM1P50 LINC00163 ART1 PKN1 EXOC3L1 FHAD1 NEK5 SLC11A1 MCL1 ZDHHC16 ITGA10 TREM2 VWFP1 MIR645 SNORD14E GPCPD1 GUCY2D PCDHGC3
CXCL2 RSF1-IT1 RPS20P35 ELN TRAPPC3L MSN LRRC32 TTC16 FHOD1 TLR2 CES1P1 ADAMTSL4-AS1 ADAMTSL3 NAV2-AS5 MAGI3 TFRC MIR27A CES1P2 LDLRAD1 SIGLEC22P ROBO2 EPHA1-AS1 H3P36 RPS26P31 HSD17B12
CTSE CXCL8 HNRNPA1P39 MARK2P8 CCR4 BEND3P2 PTPN12 RPS26P21 RPL31P40 ZSWIM6 DENND3 ZNF608 RPL21P119 NAP1L4P1 PDGFB RPL7L1P12 DYNLT4 FBXW2 PPIAP11 HNRNPA1P27 RIPK2 FDPS MATN3 RNA5SP82 ITGA3
FAM216B APLP2 HS3ST2 DCDC2B RGS13 ADPRH TM4SF19-AS1 LINC00968 TUBA4B RPS4XP17 SNORA20 MSLNL STOML3 LNX2 PRKCZ MICAL2 DAW1 TLR8-AS1 IGHV3-37 TTC29 HACD4 SLC25A16 SLC46A2 CFAP73 TEKT1
BCL2A1 RICTOR IL1R1 SDC4P TM4SF19 VWA3B GCSHP4 CCDC88A KYNUP3 TMEM184B C1orf87 PARD6B EPB41L5 PARP12 TCF21 LINC00443 HLA-E SPTBN1 ANKUB1 BATF3 ETS2 ARL5B KCNQ3 DCBLD1 NPM1P10
ZNFX1 ACOT9 MIR6080 UBE2D3 CFAP141 NANOGP2 MPP3 ODAD1 SNORD89 SPRY4 FKBP1C IGHG3 GIMAP5 KCNRG SAXO2 RIN2 CST5 DNAI2 PSMD6-AS2 C16orf89 FHP1 CCL1 TIMP1 MIR3916 PEBP4
NLRP3 SCAI SPOCD1 OR7E11P GAPDHP14 TUBB1 CCL3L3 GAS2L2 MIRLET7A1 PGS1 PLAAT4 MIR7515 SAMD9L NUP188 HEXB LBX1-AS1 PNPLA6 RIPOR1 CLDN24 KCNA3 LGI3 CABP5 MIR3667HG ENSAP1 CARD16
CRPP1 C1QC RNA5SP492 ZNF597 FCGR2A CD80 EDEM1 RBM44 PLEKHH2 VEPH1 SPMIP11 ROBO4 SPTSSA ATF6 RPN2 HMBOX1 HLA-DRA GGCX ZNF792 CYP2F1 HCG21 PDIA3P1 LINC02875 PPIAL4C MYO10
FUT1 GNAT1 GPER1 RSPH10B2 TNFSF13 UBE2D3P1 OMG FGG GATA1 FAM157C MCEMP1 RPS4XP4 RPL13P5 BCRP3 CCR5 RAB14 ALOX15B RPS2P4 RIT1 ADAP2 MFAP4 NOTCH1 LY6G6F CYP4B1 DYNLT5
MANBA RAPGEF1 SIGLEC1 RAB8B CD58 RPL21P2 HNRNPA3P2 AGTPBP1 DRC7 FAM157B UGGT1 PXMP4 SH2B3 EML4 HOPX IMPA1P1 DEFA1B SLFN14 LINC00326 RPL9P8 LAIR1 FAM177A1 SPOCK2 SERPINA2 CFAP161
RPL5P9 SLC22A10 C1orf141 USP38 CD300LD RPL7P14 HLA-DMA ARRDC2 GPR84 LINC00534 CEACAM6 ZBTB34 ITSN2 IZUMO1 SEPTIN7P8 CASKIN2 SLC11A2 SRGN HBEGF NIPA2P1 SOSTDC1 ZDHHC9 BTNL9 RNA5SP296 PTCRA
BMS1P4 NUCB1-AS1 PTTG1IP HPCAL1 KCNE1 MFSD2B NECAP2 TSPAN13 STX11 TRAM1 SNORA23 DDX50P2 SLX1B RND1 APOL1 ALOX15 CFAP107 CLIC2 CXCL11 KAT6A OSCAR FPR2 BCL2L1 ABHD17AP1 MFSD2A
TMEM207 PTAFR MRPL37P1 FGD5 ACER3 CTLA4 PTPRE CARD9 PTCSC3 RNA5SP450 FCAR CNOT8 CHD2 NCF2 IFIT3 FOXJ1 RPSAP53 GGTLC3 EGLN2 SLC6A14 MRPL53P1 MPPE1 FTH1P23 FTH1P15 HLA-W
CRY1 TUBBP2 SHLD2P1 TRIML1 EEF1A1P16 MYL12B CHCHD2P7 SLC5A2 PLA2G7 CFAP144P1 IBA57 NFKBIZ EFCAB10 LAP3P2 TMEM87A PRAM1 FGFR4 KIR2DP1 KRT18P29 MAP1LC3P SH3RF3-AS1 SAMSN1 GNLY LBX1 LILRB4
PSMA1 RPL7AP66 GBP1P1 CLEC12A C3AR1 SUMO1P1 IL4R LONRF3 DEFA1 MIR548AA1 ANP32AP1 BMP5 ARPC3P1 SIGLEC20P GSAP ATP6AP1 MMP8 ICAM2 RPS26P6 ZMYND10-AS1 STAC CD84 GFI1B MLKL SPDYE4
TREML4 MIR218-1 SLC30A7 CCL20 CRTAC1 EGFL7 CDKL5 RNA5SP449 SPN STX12 RPL15P2 FGR PRDX3P4 RPSAP47 TAP2 FTH1P5 LHFPL3-AS1 CCDC141 FGF14-IT1 BTN3A3 SUSD6 AMZ2P2 SCN7A GZMB RPS4XP1
RETN GP6 CD300C MIR371B GAPVD1 SLC2A3 GPR141 PEAK1 MBL1P DEFA3 ITGAX RSPH10B LAMB1 UMODL1 OCLN STK4 SDCBPP1 GPRIN2 SSTR1 KIR2DL1 EAF1-AS1 DIP2A-IT1 FKBP15 HMGB1P20 BMP2
LILRB3 DNASE2B CSNK1A1L DEFA4 PTPN2 HAVCR2 ATP5MC2P3 LIMCH1 ZNF683 LRRC57 SDC4 SDCCAG8 CLEC4A ITGAM CLEC12B TRGV6 MPO SIGLEC12 CARMIL1 ITGA2 EIF4A1P2 GNAQ RPS6KA3 HECA KIR2DL3
DENND4B CCL3 ECSCR CCDC78 CAVIN2 S100A12 CD74 MS4A3 CFAP74 CCDC68 FCN1 CD300LF CD69 LRCOL1 MNDA SLC26A9 PRTN3 MS4A18 SPTLC1P5 RPL36P2 PTTG1P1 LRIT1 TARM1 CFAP299 AZU1
PPBP HELZ2 CFAP77 CSF2RA CEACAM8 PROK2 PARP9 HLA-DQA2 LINC00189 KIR2DS4 SPI1 CLEC4D HNRNPKP4 MIR589 PLEKHG2 NAMPTP1 OR52K3P DNAJC1 CCL4 VNN2 MEFV TIE1 PF4 CIBAR2 BTG3
PDLIM1 ZP3RP RGS18 FCER1G TYROBP GP9 GDF10 BPIFA2 ACTBP1 KIR3DL1 KLRF1 LILRA3 FLT1P1 SIRPB1 CSF3R ARRB2 CPNE8 KITLG FCGR3B LILRP1 CD226 DDX11L10 PADI4 PGLYRP1 NLRP12
NLRC4 LILRA5 NFE2 GZMH TMEM248P1 FPR1 CEACAM4 NKG7 UGT2B4 LILRA6 LILRB2 CST7 NFAM1 LILRA1 NAMPT TREML3P PRG3 C1orf162 C19orf38 RNASE3 HK3 B2M PGAM1P2 ADGRE1 LST1
MIR223 HIP1 HCK ADGRE2 PRF1 NME8 RNF149 CCDC33 CLEC4E TBXAS1 SCTR TLR8 CPD CCL4L2 MIR3153 CD33 CFP IGSF6 TMEM167A GCA ZFP36 GTF2H2B MYO1F MMP25 CEACAM3
RASGRP4 TNFRSF10C CXCR1 NCR1 ADAM9 SELPLG PEAK3 H4C15 HLA-C IFIT1B TRIM13 GK-AS1 CNGA4 NMUR2 UGT2A3P7 HSP90AA6P IL1B RPS18P1 ARAP1-AS2 DOK2 NECAB1 CD86 PIK3R5 TREML5P NOVA2
THAP12P5 ELANE CCL4L1 KASH5 HEMGN RPL15P18 ITGB2 CYBB SLCO2B1 RABGGTB CMTM2 RNF144B DRC12 ARGFXP2 PKHD1L1 SIGLEC9 SLC4A5 WDR49 RNU5B-4P MS4A4A HELT DDX60L GBP7 KIR3DX1 FCRL6
YARS1 CLEC4M MEPE SPATC1 TMSB4XP4 FCGR3A CELF2-AS1 BIN2 ALPL PICSAR TBX21 MILR1 RPL26P20 EEF1A1P7 RPS23P10 THEMIS2 RHOG TMSB15A C5AR2 ABCC5-AS1 DOCK9-AS1 IL18RAP ANKRD66 MUC1 FYB1
IL18BP SAR1A ITGAE MIR519A2 DYDC2 CFAP157 LILRA2 ARMC3 PTPRM GAPDHP59 MTND4P22 FIBCD1 FUT7 RNU4-2 BTN2A2 RNF7P1 SLC19A1 SIRPD SIRPB2 ABCG1 LINC00892 ALOX5 R3HDM2P2 USHBP1 TM6SF1
SIGLEC17P GRPEL2 CFAP65 RNASE2 LYN RPS12P31 LAPTM5 CTSW ACR GAA AP5B1 OR9A4 RPA4 LZTS1 MPIG6B CX3CL1 ADGRE3 CCDC47 HLA-DMB UNC13D MIR4257 SIGLEC14 YWHAH RNA5SP131 KLF1
IFI27 ADCY7 GLA GBP5 RSPH4A CFAP52 LCP2 PKD1L1-AS1 PLEK ADAM8 IGHD TLR3 ST7 CABP4 NPC1 LMO7 KIR3DL2 F8A3 CCR1 EFNB1 VCAN-AS1 ARHGEF15 GNGT2 ALCAM NUP58
IL17RA IFNA1 SIGLEC6 HAUS1P1 CYP3A7 LAT2 PCDHAC1 CAMP HCST CLEC4C OAS2 FCGR1A LRRC25 SNORA50C ADGRG6 TRGJP1 DDX10P1 RPL22P18 ADGRG3 USP15 TPP1 GOLGA5P1 IFIT1P1 PILRA FMO3
MMP9 CD300A TNFAIP3 PLXND1 SNORA67 HLA-DPA3 TTLL10 OTUD1 CD244 BLVRA OR6K6 ARF4 VCAN HIPK1 CA4 RAPGEF4 HIF1A ICOS CLC SLC22A15 UBE2L6 GBP3 RPL7AP64 IFI44 TMEM164
ITGB6 CSNK1G2-AS1 HSPA6 CFAP276 CD300LB PREX1 KRT16P1 HMGN2P20 TSPAN3 SAMD14 IRAK3 FERMT3 MYO1G MSANTD3 ARPC5 HNRNPA1P52 LAMP1 RAB43P1 TNFSF10 GABRR2 GSTO1 LCP1 FAT4 MYL12BP3 NXF2B
GPR65 IRF1 PCDH15 TYMP GPIHBP1 GAS2L3 HLA-P PPBPP2 CAPSL SNX18P8 CPNE2 ATP5MC1P4 KRT18P8 LIM2 AOAH PSMA6 CD5L DUOX1 GARIN4 CEBPE OR14L1 C10orf95 AGFG1 DNAH9 SLC31A1P1
RPS12P20 RAET1K FKBP1B SNX24 SPAG6 RPS26P8 CSGALNACT2 RPL4P3 SPDYE2B C3orf86P ADAMTS12 FFAR2 ADIPOR1 AFF2 MICB EEF1A1P8 GARS1 OSBPL8 COX6B1P4 GPA33 RN7SL8P MFSD1 AMY1A ST6GALNAC4 SNORA72
SHKBP1 RPL21P1 SACM1L CCL3L1 FMNL1 DRC1 PSMA6P1 TMEM150B OLIG2 GRAMD1A GDAP2 RPS27AP2 KRT8P10 SCO2 IL1R2 ZBTB43 HNRNPA1P68 DEFA8P UBTFL8 SEMA3G AIF1 CLPTM1L PTGER4 TNRC18P3 VN1R105P
S100A3 GPR146 LINC00560 EEF1A1P40 SNORA3A PEBP1P3 WFDC6 SUMO2P3 CD63 GCH1 SLA2 ATP6V0D2 RHOJ ADA2 DEFB4B RAPH1 DUXA MIR1276 CYP51A1P2 PTX3 IL21R PDCD1LG2 ATP11AUN NRROS PTPRC
OR7E155P ARPC1B MIR940 STXBP6 C5AR1 EEF1A1P10 JAML C6orf118 LINC00113 HSPA8P3 KLHL6 FLI1 RPL7P47 MIR4668 RSPH9 FTH1P26 RNF166 MYO1H DMBT1 RPL17P22 TMSB4XP8 MYD88 TASL DDX11L9 DRC5
DNAI1 TREML1 AKR1B1P6 TMSB4XP1 GMFG OASL ATP6V0E1P1 GPR162 RNA5SP494 PSTPIP2 EIF2AK2 FAM157A GAPDHP33 PDCL3P5 ATOSB SSTR4 CD59 CRLF2 APOBEC3H RPL21P11 MAPK6P3 AOAH-IT1 MPP1 SPMIP2 SELL
CYMP DNAAF1 HLA-B RNA5SP151 LAMC3 STX10 DNAH2 AQP10 PSMA3 LINC02860 FCGR1CP RN7SKP1 FAM8A4P USP53 TNF MUC5AC ADGRD1 RGS16 C8orf34 ANKRD1 RAB44 DOK3 CASP4 CKLF PPT1
BCAT1 STX4 CPM ZBBX HULC CASP10 DPYD-AS2 CDHR3 ITGA2B HERC3 DNAAF8 MFNG ADPGK RNY4P10 THBS1 HLA-DQB2 FGD2 EGFEM1P LDB2 LINC02908 HNRNPA1P30 TMEM236 AK4P2 MBL3P RNF24
CCNG1P1 TMSB4X TANC2 HNRNPA3P14 PLCB2 H4C14 GZMA N4BP1 EEF1A1P9 ZFYVE26 HLA-A RNF122 ELOA RPL21P123 AMD1P1 STMND1 DLX4 HTR5BP OSTCP1 LRP2BP ASAP1 DNAJB13 DDX18P1 TNFAIP2 SIGLEC7
DLEC1 OAS3 DAGLB CYP27A1 TIMP3 CXCL5 PLEKHM1P1 RAP1B CLEC1B PSTPIP1 ALAS2 PLPPR3 AGO2 PLXDC2 KRT8P29 GVINP1 SIGLEC10 CELF1 GDF2 KLF7-IT1 P2RY13 FCHO2 OSTF1 TMEM125 SETSIP
BTN3A2 PHOSPHO1 TP53BP2 SPNS1 NPL RC3H1 COLEC10 MIRLET7D CCDC42 CHST11 TTLL10-AS1 RP2 CADM1 ABI3BP RPL12P12 ETF1 TRDV2 LILRB1 RIN3 SUSD1 S100Z NACA4P ETS1 PRSS57 AXIN2
SNORA53 HSPA12B PRR29 PPP4R1 CCT6P2 CD82 HMGB1P3 TRGV7 NIFKP3 TMEM163 CIBAR1-DT SCARF1 CYTH4 PCDHA12 TMX3 RPS26P11 HCG27 STK10 HNRNPKP2 NT5DC4 CD52 CICP27 USP26 PKNOX2 TMEM14EP

Low expression (213):
SLC22A12, AQP12B, RPL10L, TMEM174, GATM, PSG6, C16orf82, NKAIN3, ACTRT2, UBE2QL1, GARIN3, GK2, BPIFA3, EGLN1, CABS1, LELP1, TUBA3C, PRM2, TNP1, INS, CLPSL1, FGF5, GJD2, PGK2, CXADRP2,
DYNAP, SLC13A1, DCAF8L2, BOD1L2, HMGB4, OR2M7, CST8, LGR4, SPATA31D1, KRT37, PNLIPRP1, DEFB123, CYP11B2, TCHHL1, PRM1, FAM78B, AK4P3, SPATA31D4, GCG, C2orf78, CCT8L2, CLCA1, BANF2, DENND5B-AS1, OR51E1,
TEX13A, LINC01553, RBPJL, CPA2, CBY2, FAM131C, UBQLN3, UBAC2-AS1, COL9A3, CLPS, LINC00837, EVX1, ZIM3, OPRPN, SGCZ, SERPINA7, MZT2A, NPPC, CCER1, ATP5F1D, CELA3A, DNAJC19P9, OR1S1, OR11H2, CTRB1,
OR13D1, ATP4A, OR1A2, POTEC, OR4C10P, OR5J2, CST13P, PINK1, OR2G6, ADAM30, LIAS, NDUFAF8, FRG2, HOXD12, OR4D9, CTRB2, LYZL2, SGK3, UGT1A8, FAM162A, COQ3, PRSS1, DLX2, MZT2B, LYZL1,
IQCF3, PHGR1, KLHDC2, ALLC, NDUFB7, PVALEF, LINC00301, KIF2B, SLC22A7, GADD45GIP1, TLX1NB, GFRA4, ANKRD7, SMIM26, ADAM7, SERPINA4, COX5B, ABCB4, OR8D1, NPTX2, SULT1C3, PNLIPRP2, BCDIN3D-AS1, TTC36, TINAG,
CYLC2, EXOSC5, WNT6, UMOD, EPHB1, SPPL2C, PSG3, OR5V1, CEACAMP1, KCNK18, TERC, SORCS1, CSNK1A1P1, KRTAP5-4, PARS2, OR5A2, OR56A1, MRPL21, OR10K1, ALKBH7, LRRC28, RPLP0P1, SUGCT, PSG1, OR6C3,
SLC25A5P8, LINC00919, OR5M10, OR5AR1, CETN1, REG1A, OR14A16, FUNDC2P2, PDXP, PRR30, MTRES1, TDRG1, SSTR5, SLC9B1P2, SLC6A10P, POLR3KP2, CPA1, UBTFL6, PPP1R1A, SLC17A4, CALML3, MRPL24, POLR2I, CELA3B, TAAR5,
ADH5P3, PRAMEF10, OR2M1P, OR4K2, NMNAT3, EN2, PRSS3P1, LCA10, OR2T11, SLC25A48, NF1P4, MPI, TRPC7, ADRA2B, OR51E2, PDK2, PSG7, RASGEF1C, MIR381HG, PDE11A, IRF2BP1, KRTAP10-13P, KRTAP5-3, DHRS11, MRPL35,
CELA2A, PNLIP, PITPNA-AS1, KCNK12, NGFR, FABP1, TMPRSS11BNL, MRPL1, MPV17L, PDCD2L, BOLA1, L2HGDH, IGSF1

Gene set: lung
One of the usually paired compound saccular thoracic organs that constitute the basic respiratory organ of air-breathing vertebrates. (BRENDA Tissue and Enzyme Source Ontology, BTO_0000763)
